Organism: Danio rerio
Source: ZFIN single-gene phenotypes, by affected structure or process
Aspect: zebrafish anatomy

Genes whose perturbation gives this phenotype (7):
- tnni1b (troponin I type 1b (skeletal, slow)): (absent) tnni1b<zf3081/zf3081>; s843Tg ZDB-PUB-180726-6
- itpr1b (inositol 1,4,5-trisphosphate receptor, type 1b): (morphology) AB/TL + MO2-itpr1b ZDB-PUB-200830-4; (morphology) AB/TL + MO1-itpr1b ZDB-PUB-200830-4
- dre-mir-21-2 (microRNA 21-2): (immature) TL + MO1-dre-mir-21-2 ZDB-PUB-130422-1
- adcy2a (adenylate cyclase 2a): (morphology) AB/TL + MO1-adcy2a ZDB-PUB-200830-4; (morphology) AB/TL + MO2-adcy2a ZDB-PUB-200830-4
- med10 (mediator complex subunit 10): (morphology) WT + MO1-med10 ZDB-PUB-160628-12; (morphology) med10<m683/m683> ZDB-PUB-160628-12; (morphology) WT + MO3-med10 ZDB-PUB-160628-12
- crip2 (cysteine rich protein 2): (aplastic) twu34Tg + MO3-crip2 ZDB-PUB-140516-12
- plcb2 (phospholipase C, beta 2): (morphology) AB/TL + MO1-plcb2 ZDB-PUB-200830-4; (morphology) AB/TL + MO2-plcb2 ZDB-PUB-200830-4

Further genes annotated to more specific terms (5):
itga5 birc5a birc5b mmd ppm1kb

Phenotype: atrioventricular ring
A ring of conduction tissue that forms in the atrioventricular canal.
Identifier: ZFA:0005073
Synonyms: AV ring
Parent terms: is a anatomical entity; is a portion of tissue; part of atrioventricular canal; part of cardiac conduction system
Child terms with annotated genes: endocardial ring (6)
